# Bowed humerus

Organism: Homo sapiens
Source: Human Phenotype Ontology gene annotations

A bending or abnormal curvature of the humerus.

Genes with this phenotype in their diseases (10):
- LAMA5 (laminin subunit alpha 5): bent bone dysplasia syndrome 2 (OMIM:620076, 2/3)
- KIAA0753 (KIAA0753): short-rib thoracic dysplasia 21 without polydactyly (OMIM:619479, 1/4)
- COL2A1 (collagen type II alpha 1 chain): spondylometaphyseal dysplasia Algerian type (OMIM:184253)
- RSPO2 (R-spondin 2): Humerofemoral Hypoplasia with Radiotibial Ray Deficiency (OMIM:618022, 1/4)
- LBR (lamin B receptor): regressive spondylometaphyseal dysplasia (OMIM:618019, 2/2)
- CCN2 (cellular communication network factor 2): kyphomelic dysplasia (OMIM:211350)
- RNU4ATAC (RNA, U4atac small nuclear): microcephalic osteodysplastic primordial dwarfism type I (OMIM:210710)
- SPARC (secreted protein acidic and cysteine rich): osteogenesis imperfecta type 17 (OMIM:616507, 1/2)
- FLNB (filamin B): spondylocarpotarsal synostosis syndrome (OMIM:272460)
- B3GALT6 (beta-1,3-galactosyltransferase 6): Al-Gazali Syndrome (OMIM:609465, 1/1)

Identifier: HP:0003865
Synonyms: Bowed long bone in upper arm; Bowing of the humerus; Humeral bowing
Parent terms: is a Bowing of the arm; is a Abnormal humerus morphology
